PIP3(16:0/18:1(9Z))
Homo sapiens, Harmonizome dataset HMDB Metabolites of Enzymes

Link: http://www.hmdb.ca/metabolites/HMDB10150
Set type: metabolite
Association: protein-metabolite associations by manual literature curation
Measurement: association by literature curation

Genes (81):
- PLCZ1 (phospholipase C zeta 1)
- ATP8A1 (ATPase phospholipid transporting 8A1)
- PLSCR2 (phospholipid scramblase 2)
- PLEKHA8 (pleckstrin homology domain containing A8)
- PIGN (phosphatidylinositol glycan anchor biosynthesis class N)
- ATP8B1 (ATPase phospholipid transporting 8B1)
- PIGS (phosphatidylinositol glycan anchor biosynthesis class S)
- ATP11C (ATPase phospholipid transporting 11C (ATP11C blood group))
- ATP8B4 (ATPase phospholipid transporting 8B4 (putative))
- CNGA4 (cyclic nucleotide gated channel subunit alpha 4)
- PLCXD2 (phosphatidylinositol specific phospholipase C X domain containing 2)
- PITPNM2 (phosphatidylinositol transfer protein membrane associated 2)
- PLCB3 (phospholipase C beta 3)
- PLSCR1 (phospholipid scramblase 1)
- PIGO (phosphatidylinositol glycan anchor biosynthesis class O)
- INPP5D (inositol polyphosphate-5-phosphatase D)
- PITPNM3 (PITPNM family member 3)
- CAVIN2 (caveolae associated protein 2)
- PITPNC1 (phosphatidylinositol transfer protein cytoplasmic 1)
- PLSCR5 (phospholipid scramblase family member 5)
- INPPL1 (inositol polyphosphate phosphatase like 1)
- PIGV (phosphatidylinositol glycan anchor biosynthesis class V)
- PIGA (phosphatidylinositol glycan anchor biosynthesis class A)
- PTDSS2 (phosphatidylserine synthase 2)
- PIGX (phosphatidylinositol glycan anchor biosynthesis class X)
- PLCD3 (phospholipase C delta 3)
- PITPNM1 (phosphatidylinositol transfer protein membrane associated 1)
- PIK3CB (phosphatidylinositol-4,5-bisphosphate 3-kinase catalytic subunit beta)
- PIGB (phosphatidylinositol glycan anchor biosynthesis class B)
- PLCD4 (phospholipase C delta 4)
- ASAP1 (ArfGAP with SH3 domain, ankyrin repeat and PH domain 1)
- PITPNB (phosphatidylinositol transfer protein beta)
- PLCH2 (phospholipase C eta 2)
- ACAP1 (ArfGAP with coiled-coil, ankyrin repeat and PH domains 1)
- PLCXD3 (phosphatidylinositol specific phospholipase C X domain containing 3)
- PLCB4 (phospholipase C beta 4)
- PIGG (phosphatidylinositol glycan anchor biosynthesis class G (EMM blood group))
- ATP8A2 (ATPase phospholipid transporting 8A2)
- PLCD1 (phospholipase C delta 1)
- PIK3CG (phosphatidylinositol-4,5-bisphosphate 3-kinase catalytic subunit gamma)
- PITPNA (phosphatidylinositol transfer protein alpha)
- ATP8B2 (ATPase phospholipid transporting 8B2)
- ATP10B (ATPase phospholipid transporting 10B (putative))
- PIP4P1 (phosphatidylinositol-4,5-bisphosphate 4-phosphatase 1)
- PIGW (phosphatidylinositol glycan anchor biosynthesis class W)
- PLCH1 (phospholipase C eta 1)
- PLTP (phospholipid transfer protein)
- PLCE1 (phospholipase C epsilon 1)
- ATP11A (ATPase phospholipid transporting 11A)
- TPTE2 (transmembrane phosphoinositide 3-phosphatase and tensin homolog 2)
- ATP9A (ATPase phospholipid transporting 9A)
- PIGH (phosphatidylinositol glycan anchor biosynthesis class H)
- PLCG1 (phospholipase C gamma 1)
- PIGU (phosphatidylinositol glycan anchor biosynthesis class U)
- PIGL (phosphatidylinositol glycan anchor biosynthesis class L)
- PISD (phosphatidylserine decarboxylase)
- ATP8B3 (ATPase phospholipid transporting 8B3)
- PLCG2 (phospholipase C gamma 2)
- PIP4P2 (phosphatidylinositol-4,5-bisphosphate 4-phosphatase 2)
- PIK3C3 (phosphatidylinositol 3-kinase catalytic subunit type 3)
- PIGT (phosphatidylinositol glycan anchor biosynthesis class T)
- PREX1 (phosphatidylinositol-3,4,5-trisphosphate dependent Rac exchange factor 1)
- PIGC (phosphatidylinositol glycan anchor biosynthesis class C)
- PLSCR4 (phospholipid scramblase 4)
- PIK3CA (phosphatidylinositol-4,5-bisphosphate 3-kinase catalytic subunit alpha)
- PLA1A (phospholipase A1 member A)
- ATP11B (ATPase phospholipid transporting 11B (putative))
- PTDSS1 (phosphatidylserine synthase 1)
- PTEN (phosphatase and tensin homolog)
- ATP10A (ATPase phospholipid transporting 10A (putative))
- PLCB1 (phospholipase C beta 1)
- ATP10D (ATPase phospholipid transporting 10D (putative))
- PIGM (phosphatidylinositol glycan anchor biosynthesis class M)
- PIGQ (phosphatidylinositol glycan anchor biosynthesis class Q)
- PLCB2 (phospholipase C beta 2)
- PIGZ (phosphatidylinositol glycan anchor biosynthesis class Z (Gwada blood group))
- PIGF (phosphatidylinositol glycan anchor biosynthesis class F)
- PIGY (phosphatidylinositol glycan anchor biosynthesis class Y)
- PLCXD1 (phosphatidylinositol specific phospholipase C X domain containing 1)
- PLSCR3 (phospholipid scramblase 3)
- PIK3CD (phosphatidylinositol-4,5-bisphosphate 3-kinase catalytic subunit delta)
